Organism: Rattus norvegicus
Source: miEAA, miRWalk GO mature

microRNAs (3):
rno-miR-125a-3p, rno-miR-125a-5p, rno-miR-455-5p

microRNA set: GO0051856 adhesion to symbiont
